# NFKB1 (nuclear factor kappa B subunit 1)

Organism: Homo sapiens
Source: RegNetwork

Targets (1560):
A2M, A2ML1, AAMDC, ABCA1, ABCB1, ABCG1, ABCG2, ACAN, ACP5, ACSS2, ACTA2, ACTB, ACTN3, ACTR3, ADA2, ADAM22, ADAMTS13, ADAMTS4, ADAMTSL4, ADGRB2, ADHFE1, ADORA1, ADORA2A, ADORA3, ADRA2B,
ADTRP, AFAP1L2, AFTPH, AGAP2, AGER, AGFG1, AGO1, AGPAT1, AGR2, AGR3, AGT, AIM2, AJM1, AKAP8L, AKR1B1, AKR1C1, AKT1, AKT2, AKT3, ALG6, ALOX12-AS1, ALOX15B, ALOX5, ALOX5AP, ALOXE3,
ALS2CL, ALX4, AMH, AMPD3, ANGPTL2, ANKFN1, ANKK1, ANKRD30BL, ANKRD33B, ANKRD63, ANP32E, ANXA3, AP1S2, AP4E1, APBB1IP, APLP2, APOBEC3H, APOC3, APOE, APOL3, APOM, APP, APPL1, AR, AREG,
ARHGAP21, ARHGAP27, ARHGAP32, ARHGAP6, ARHGEF25, ARHGEF7, ARID1B, ARID5A, ARL14EP, ARL5C, ARL6IP5, ARPC1A, ARPC5, ARRB1, ASB2, ASCL1, ASH1L-AS1, ATF3, ATG16L2, ATG9B, ATP12A, ATP6AP2, ATP8B3, AUP1, B2M,
B3GNT5, BACC1, BACE1, BATF, BAX, BAZ1B, BCAS1, BCAS4, BCL10, BCL11A, BCL2, BCL2A1, BCL2L1, BCL2L11, BCL3, BCL6B, BDKRB1, BDNF, BEGAIN, BGN, BHMT, BICC1, BIRC2, BIRC3, BIRC5,
BLK, BMF, BMP2, BRCA1, BRCA2, BRD2, BRINP1, BRINP2, BST1, BTBD19, BTG2, BTLA, BTRC, C12orf57, C16orf54, C19orf73, C1orf116, C4A, C4B, C4B_2, C5orf58, CA12, CA2, CACNA1A, CACNA1G,
CACNA1G-AS1, CACNB3, CACNG4, CACNG8, CALCR, CALML3, CALML5, CAMK1D, CAMK2A, CAMK2D, CAMTA1, CAPG, CAPS, CARD8, CARM1, CASKIN2, CASP14, CASP3, CASP9, CBFA2T3, CBX2, CBX4, CCDC107, CCDC148, CCDC24,
CCDC28B, CCK, CCL11, CCL13, CCL19, CCL2, CCL20, CCL22, CCL3, CCL4, CCL5, CCNB1, CCND1, CCND2, CCNL1, CCR10, CCR2, CCR3, CCR5, CCR7, CCR8, CD14, CD19, CD22, CD28,
CD37, CD38, CD3G, CD40, CD40LG, CD44, CD58, CD69, CD70, CD74, CD79A, CD80, CD83, CD86, CD96, CDH1, CDH13, CDH5, CDK4, CDK9, CDKL1, CDKN1A, CDYL, CDYL2, CEACAM1,
CEACAM21, CEACAM5, CEACAM6, CEBPB, CENPM, CEP15, CEP170, CERS2, CES5AP1, CFAP91, CFD, CFI, CFLAR, CFTR, CGGBP1, CGN, CHD4, CHD6, CHKB, CHKB-CPT1B, CHPF, CHRD, CHST8, CHUK, CIC,
CIITA, CIMAP1B, CLCA2, CLDN1, CLDN15, CLIP2, CLNK, CNFN, CNRIP1, CNTN1, COL11A2, COL16A1, COL18A1, COL1A1, COL1A2, COL27A1, COL2A1, COL7A1, COPS2, CORO1A, CPNE5, CPSF4L, CPT1B, CR2, CRABP2,
CREB1, CREB3, CRHR1, CRMP1, CRP, CRTAM, CRYBG1, CRYZ, CRYZL1, CSF1, CSF2, CSF3, CSH2, CSN2, CSNK2A1, CSNK2A2, CSRP1, CSTA, CT62, CTCF, CTNNB1, CTSB, CUX1, CXCL1, CXCL10,
CXCL11, CXCL12, CXCL2, CXCL3, CXCL5, CXCL6, CXCL8, CXCR2, CXCR4, CYB561A3, CYBB, CYLD, CYP11A1, CYP19A1, CYP1A1, CYP1B1, CYP24A1, CYP27B1, CYP2E1, CYP2S1, CYP3A7, CYP46A1, DACH2, DALRD3, DAP3,
DCAF5, DCLK1, DCTN5, DCX, DDX17, DDX6, DEDD, DEF6, DEFB104A, DEFB4A, DEGS2, DENND1C, DENND4A, DENND4B, DEPDC4, DGKZ, DIO3, DLG4, DLK2, DMD, DMKN, DMRT2, DNAJA3, DNAJC4, DNASE1L2,
DNTTIP1, DOCK9, DPF1, DPYD, DQX1, DRAP1, DRD2, DSC2, DUOX1, DUOXA1, DUSP22, DYNLT4, E2F1, EBI3, ECE1, ECSCR, EDN1, EDN2, EEF1A1, EFTUD2, EGF, EGFL8, EGFR, EGLN3, EGR1,
EGR2, EHD1, EHF, EIF5A, ELAVL2, ELF1, ELF3, ELF4, ELK1, ELL2, EML2, EML2-AS1, EN2, ENG, ENTPD5, EPB41, EPCAM, EPGN, EPHA6, EPO, EPS15L1, EPX, ERAP1, ERAP2, ERCC1,
ESR1, ETFB, ETS1, EXOC1L, F3, F8, FABP6, FAF1, FAHD1, FAM107A, FAM219A, FAM241A, FANCA, FANK1, FAS, FAS-AS1, FASLG, FASN, FBP1, FBRS, FBXL15, FBXO2, FBXW11, FBXW9, FCAR,
FCER2, FCGR3A, FCHSD2, FERMT1, FFAR1, FGD2, FGF12, FGF17, FGF7, FGF8, FGFBP1, FKBP9, FLRT2, FLT3LG, FLT4, FN1, FNDC5, FOS, FOXE3, FOXJ2, FOXO3, FOXP3, FOXP4, FREM2, FRMD6,
FSTL3, FUT2BP, FUT3, FUT8, FXYD2, FXYD3, FYN, G3BP2, GABARAPL1, GABBR1, GABRG3, GADD45A, GADD45B, GADD45G, GALR1, GAPDH, GARIN5A, GATA3, GATA4, GATAD2A, GCLC, GCSAM, GDF7, GDNF, GEMIN7,
GFAP, GFI1, GFM2, GGN, GH1, GHRL, GIT1, GJB1, GJB3, GJB4, GJB5, GKN2, GLCE, GNA15, GNAI2, GNB1, GNG4, GNL3, GNLY, GOLGA7B, GPBP1, GPR132, GPR158, GPR18, GPR183,
GPR31, GPR37, GPR37L1, GPR55, GPR65, GPR68, GPR87, GPRIN1, GRAP2, GREB1, GRHL3, GRIA1, GRIA4, GRIN1, GRIN2D, GRINA, GRK5, GRM7, GRWD1, GSC, GSDMA, GSK3A, GSK3B, GSTP1, GTPBP1,
H2AC17, H4C2, H4C9, HABP4, HAS3, HAVCR2, HAX1, HBEGF, HCST, HDAC1, HDAC7, HDDC3, HEG1, HELZ2, HES1, HEYL, HHATL, HHIP-AS1, HHIPL2, HIF1A, HIGD1B, HIP1, HIVEP1, HIVEP2, HLA-B,
HLA-C, HLA-DMA, HLA-DMB, HLA-DPA1, HLA-DPB1, HLA-DQA1, HLA-DQA2, HLA-DQB1, HLA-DRA, HLA-DRB1, HLA-E, HLA-F, HMGA2, HMGB1, HMGN3, HMGXB4, HMOX1, HMSD, HNF1A, HNF1B, HNRNPH3, HOGA1, HOMER3, HORMAD2, HOXA11-AS,
HOXA13, HOXA9, HOXD3, HOXD8, HPCAL4, HPSE, HSD11B2, HSD17B2, HSD3B7, HSF5, HSH2D, HSP90B1, HSPB1, HSPE1, HSPE1-MOB4, HTRA2, HVCN1, HYAL1, ICAM1, ICAM2, ICAM3, ICOS, ID1, IER3, IFIH1,
IFIT1, IFIT3, IFNA1, IFNB1, IFNG, IFRD2, IGF2BP1, IGF2BP2, IGFBP2, IGFBP4, IGFL1, IGFL3, IGFLR1, IGL, IKBKB, IKBKE, IKBKG, IKZF2, IKZF3, IL10, IL12A, IL12B, IL12RB1, IL16, IL17A,
IL17C, IL17RE, IL18, IL19, IL1A, IL1B, IL1R1, IL1R2, IL1RN, IL2, IL20RB, IL21, IL21R, IL23A, IL23R, IL27RA, IL2RA, IL4, IL4I1, IL5, IL6, IL7R, ILDR1, IMMP2L, INO80D,
INPP1, INPP5A, IQCC, IRAG2, IRF1, IRF2, IRF4, IRF5, IRF6, IRF7, ISCU, ISL1, ITGA6, ITGAL, ITGAX, ITGB3BP, ITGB4, ITGB8, JAG2, JAK1, JAK2, JPH3, JUNB, JUND, JUP,
KANSL1, KANSL1L, KAT14, KAT5, KCNB2, KCNH4, KCNH8, KCNK12, KCNMA1, KCNS3, KCNT2, KCTD11, KCTD15, KCTD6, KDELR1, KDM2A, KIAA0040, KIF4A, KIRREL3, KLC3, KLF5, KLF6, KLK10, KLK11, KLK3,
KLK5, KLK6, KLK7, KLK8, KLK9, KLKB1, KMT2E, KPNA3, KRCC1, KREMEN2, KRT1, KRT13, KRT14, KRT15, KRT16, KRT17, KRT19, KRT222, KRT31, KRT5, KRT6A, KRT6C, KRT75, KRT80, KRTAP13-1,
KRTDAP, KSR1, KY, LAD1, LAMA3, LAMB3, LAMC2, LAPTM5, LAT, LBP, LCN2, LCOR, LCP1, LDC1P, LEAP2, LENG9, LGALS7, LGALS7B, LGR6, LIF, LILRB1, LIMK2, LIN28A, LINC00466, LINC00473,
LINC00592, LINC00623, LINC00910, LINC00926, LINC00938, LINC00944, LINC01116, LINC01138, LINC01366, LINC01465, LINC01588, LINC01686, LINC01845, LINC02363, LINGO1, LIPE, LMCD1-AS1, LOC100288748, LOC100507472, LOC100507547, LOC283214, LOC374443, LOC646626, LONRF1, LOXL1-AS1,
LOXL3, LPAR5, LPL, LPXN, LRP1, LRRC8B, LRRN2, LSP1, LSR, LST1, LTA, LTB, LTC4S, LY86, LYL1, LYN, LYPD3, LYPD5, MADCAM1, MAFA, MAG, MAGI1, MAIP1, MALAT1, MAML2,
MAP2K3, MAP3K1, MAP3K14, MAP3K5, MAP3K7, MAP3K8, MAPK14, MAPK4, MARCKS, MARF1, MARK1, MARK4, MAT2A, MAVS, MBTD1, MCAM, MCL1, MED11, MEF2D, MEN1, MESP2, MET, MGAT5B, MGLL, MGMT,
MICA, MICOS10, MICOS10-NBL1, MIDEAS, MIF, MINDY2, MIR100, MIR100HG, MIR1260B, MIR1469, MIR17, MIR17HG, MIR18A, MIR191, MIR19A, MIR19B1, MIR20A, MIR218-2, MIR3064, MIR3190, MIR3191, MIR330, MIR3529, MIR384, MIR4285,
MIR4664, MIR4674, MIR4734, MIR4750, MIR484, MIR499B, MIR5088, MIR5187, MIR568, MIR5700, MIR601, MIR7-1, MIR711, MIR765, MIR99AHG, MIRLET7I, MITD1, MKNK2, MLLT6, MLPH, MMP1, MMP10, MMP13, MMP14, MMP2,
MMP3, MMP9, MN1, MOCS2, MPPED1, MREG, MRM1, MRPL14, MRPL30, MS4A1, MSC, MSC-AS1, MSN, MSX1, MT-CO1, MTMR14, MTPN, MTRNR2L1, MUC17, MUC2, MUC5AC, MUC5B, MUC6, MUTYH, MYB,
MYBPH, MYC, MYCNOS, MYH14, MYL1, MYL2, MYLK-AS1, MYLK2, MYO18A, MYO1B, MYO7A, MYOD1, MYOG, N4BP3, NAMPT, NAPSA, NAV2, NCAM1, NCF2, NCOA1, NCOA3, NCOR1, NCOR2, NDE1, NDOR1,
NDUFAF3, NDUFS2, NEAT1, NECTIN4, NEK6, NEK8, NEO1, NFAT5, NFATC1, NFKB1, NFKB2, NFKBIA, NFKBIB, NFKBID, NFKBIE, NFKBIZ, NFRKB, NIBAN1, NIBAN2, NIBAN3, NID1, NIPAL4, NIPSNAP1, NKG7, NKRF,
NKX2-4, NLE1, NLK, NLRP2, NOD1, NOD2, NOL3, NOL4, NOLC1, NOS1, NOS2, NOS3, NOTCH1, NOTCH4, NOX4, NOX5, NPAS4, NPB, NPNT, NPPB, NPY1R, NQO1, NR1D1, NR2C2, NR2F2,
NR3C1, NR4A2, NR4A3, NRF1, NTN1, NUCLEOLIN, NUDT22, NUP153, NUP62, OAS2, OBSL1, OFD1, OGN, OLFM4, OLR1, OPRM1, OPTN, OR10A3, OR13D1, OR1J1, OR1L3, OR1L8, OR1S2, OR2B11, OR2K2,
OR4F6, OR4P4, OR7E91P, ORAI1, OST4, OTOA, OTP, P2RY10, P2RY11, P2RY2, P3H3, PABPC4, PALLD, PAN3-AS1, PAPPA2, PARD6B, PARP1, PARP14, PATL1, PCBP4, PCDH1, PCDHAC2, PCNX3, PCSK2, PCYT2,
PDCD11, PDCL, PDE2A, PDE7A, PDGFB, PDK4, PDZK1IP1, PEAK1, PEPD, PERP, PFKP, PFN1, PGAP4, PGCKA1, PGF, PGK1, PGLYRP2, PGRMC1, PHC1, PHLPP1, PIGR, PIK3CD, PIK3CD-AS1, PITX3, PKM,
PKP1, PKP3, PLA1A, PLA2G2A, PLA2G4A, PLAAT2, PLAU, PLAUR, PLCB2, PLCG2, PLEK, PLEKHG2, PLEKHG6, PLEKHS1, PLIN1, PLPPR5, PLXNA4, PMF1, PNKD, POC1B, POLG2, POLR3GL, POU2F2, POU3F4, PPARA,
PPIG, PPOX, PPP2CA, PPP2CB, PPP2R1A, PPP2R1B, PPP2R2A, PPP2R2B, PPP2R2C, PPP2R2D, PPP2R5C, PPP4C, PRCC, PRKACA, PRKAG2-AS1, PRKCA, PRKD1, PRMT1, PRMT8, PRNP, PROX1, PRPH, PRR15L, PRR19, PRR7-AS1,
PRRT1, PSMA6, PSMB10, PSMB8, PSMB9, PTAFR, PTCHD1, PTCHD4, PTEN, PTGDS, PTGER4, PTGES, PTGFR, PTGIR, PTGS1, PTGS2, PTHLH, PTK2B, PTMA, PTPA, PTPN13, PTPN6, PTX3, PYGL, RAB11FIP1,
RAB35, RAC1, RAC2, RAC3, RALBP1, RALYL, RAMP1, RANBP1, RAP2C, RAPGEFL1, RAPH1, RARA, RARG, RASAL3, RASGRP2, RASSF2, RASSF5, RC3H2, RCC1, RCL1, RCOR2, RDX, RECQL5, REL, REL-DT,
RELA, RELB, REM2, REPS2, REV1, REV3L, RFFL, RFTN1, RFX5, RGS1, RGS16, RGS4, RHBDF1, RHBDL2, RHEX, RHOD, RHOH, RHOT2, RHOV, RIMS3, RIPK1, RIPK2, RMI2, RMRP, RNF11,
RNF14, RNF167, RNF31, RNMT, ROCK1, ROCK1P1, RPH3A, RPL23A, RPRD2, RPS3, RPS6KA6, RRM2B, RRP9, RRS1, RSF1, RSPH1, RTN2, RUBCNL, RUNX1T1, RUNX3, RXRA, S100A2, S100A6, SAA1, SAA2,
SACK1H, SALL2, SART3, SBF2, SBF2-AS1, SBSN, SCAF1, SCCPDH, SCEL, SDC1, SDC4, SDR42E1, SEC11C, SEC23B, SELE, SELPLG, SEMA3E, SEMA4C, SEPTIN5, SEPTIN8, SEPTIN9, SERPINA3, SERPINB1, SERPINB10, SERPINB13,
SERPINB2, SERPINB3, SERPINB5, SERPINB7, SERPINE1, SERPINE2, SERTAD4-AS1, SEZ6L, SFMBT1, SFPQ, SFTPA1, SGPP2, SH2B3, SH3BP1, SH3BP5, SH3GL2, SHH, SIN3A, SIRT2, SKAP1, SKIL, SLAIN2, SLAMF8, SLC11A1, SLC12A2-DT,
SLC13A3, SLC16A14, SLC25A27, SLC25A42, SLC26A10P, SLC2A5, SLC2A6, SLC30A3, SLC35A2, SLC35B2, SLC35D4, SLC41A2, SLC4A8, SLC6A14, SLC6A4, SLC7A4, SLC7A7, SLC9A2, SLC9A8, SLIT3, SMAD3, SMAGP, SMARCE1, SMC4, SMG1P2,
SMG7-AS1, SMG9, SMPD2, SNAI1, SNCG, SNHG3, SNORA30, SNORD19, SNORD9, SNX20, SOCS2, SOCS3, SOD1, SOD2, SOD2-OT1, SORL1, SOX10, SOX5, SP140, SP6, SP7, SPAG9, SPATA32, SPATS2, SPI1,
SPIB, SPN, SPPL2A, SPRED3, SPRR2A, SQSTM1, SRCAP, SRPX, SRRM5, SSBP3, ST13P4, ST14, ST20, ST20-MTHFS, ST3GAL1, ST6GALNAC2, STAC3, STAMBPL1, STARD13, STAT1, STAT3, STAT4, STAT5A, STAT6, STIMATE,
STIMATE-MUSTN1, STK11, STK36, STK39, STOML2, STON1-GTF2A1L, STRADB, STRIP1, STX11, SUCO, SULF2, SULT2B1, SYMPK, SYNC, SYNE3, SYNGR4, SYNPO, SYT12, SYT2, SYT7, TAB3, TACR1, TAL1, TANK, TAP1,
TAP2, TAPBP, TAPBPL, TASL, TBC1D2, TBP, TBX15, TBX21, TCEA2, TDRD1, TENM3-AS1, TERT, TEX264, TF, TFEB, TFF1, TFF2, TFF3, TFPI2, TGFA, TGFB1, THAP7-AS1, THBD, THUMPD3-AS1, TICAM1,
TIFA, TIMM50, TIMP1, TINAGL1, TINF2, TJAP1, TLCD1, TLR1, TLR10, TLR2, TLR3, TLR4, TLR6, TLR7, TLR9, TMBIM6, TMEFF1, TMEM119, TMEM154, TMEM160, TMEM200C, TMEM229B, TMEM240, TMEM253, TMEM256,
TMEM256-PLSCR3, TMEM40, TMEM69, TMEM74B, TMEM86B, TMEM95, TMPRSS15, TNC, TNF, TNFAIP2, TNFAIP3, TNFRSF10A, TNFRSF10B, TNFRSF11A, TNFRSF13B, TNFRSF13C, TNFRSF17, TNFRSF1B, TNFRSF4, TNFRSF9, TNFSF10, TNFSF11, TNFSF13B, TNFSF14, TNFSF15,
TNIP1, TNIP2, TNIP3, TNNC1, TNS4, TNXA, TNXB, TOMM40L, TOP1, TOR3A, TP53, TP53AIP1, TP53BP1, TP63, TPBGL, TRADD, TRAF1, TRAF2, TRAF3, TRAF4, TRAF5, TRAF6, TRAPPC2L, TRIM21, TRIM31,
TRIM37, TRIM39-RPP21, TRIM67, TRIM69, TRIO, TRIP4, TRMT1L, TRPC1, TRPC2, TRPT1, TRPV3, TSC2, TSC22D3, TSLP, TSPO, TSPOAP1, TTC27, TUBGCP4, TVP23A, TXN, TYK2, TYRO3, TYW3, UBE2D3, UBE2H,
UBE2K, UBE2S, UBE4B, UCHL5, UCN2, UGT2B17, UNC45B, UNC50, UNC5CL, UPK1B, UPK2, UPP1, URB1-DT, USF2, USP19, USP27X, USP49, UTP15, VAC14-AS1, VANGL2, VASP, VAV1, VCAM1, VCAN, VEGFA,
VEGFB, VEGFC, VEGFD, VEZF1, VIM, VIPR1, VNN3P, VRK1, VSX2, VWF, WAC, WDR11, WDR11-DT, WDR74, WNT10B, WNT5A, WNT7A, WRAP53, WT1, WWOX, WWTR1, XG, XIAP, XPO6, XPO7,
YAP1, YIF1A, YIPF4, YY1, YY1AP1, ZBTB1, ZBTB10, ZBTB11, ZBTB14, ZBTB20, ZBTB25, ZBTB32, ZBTB4, ZBTB7B, ZC3H7A, ZCCHC3, ZCCHC7, ZFP36, ZFP36L1, ZFP36L2, ZKSCAN8, ZMAT2, ZNF365, ZNF384, ZNF428,
ZNF436-AS1, ZNF467, ZNF506, ZNF598, ZNF691, ZNF697, ZNF800, ZNF827, ZPBP2, ZSWIM8-AS1
